Organism: Homo sapiens
Source: ChEA3 tissue library, osteoblast
Content: genes co-expressed with the factor in samples of this tissue

Co-expressed genes (300):
RP11-229C3.4, RP11-321E2.8, RP11-321E2.9, OR4C48P, RP11-759A9.2, MTCO2P31, AC055733.1, FRG2IP, OR4C7P, RP11-3K16.1, RP11-639F1.2, INSM2, HMX2, FAM30B, MARK2P5, RP11-98P2.1, RP11-158I3.1, PKP4P1, OR7A15P, RAB28P1, CTD-2396E7.7, LL22NC03-88E1.17, ADAM2, UBE2WP1, RPS23P6,
GSG1L2, PRSS29P, OR5M13P, TMPRSS11E, IGLV6-57, CYP4F44P, RP11-515C16.1, UGT2B28, GOLGA5P1, RP11-630H24.3, SOX14, BCRP6, DUXAP3, RP11-507F16.1, TRAPPC2P7, AC009892.2, AC079907.1, AC138623.1, AF228730.5, DHFRP2, KRT18P43, RBMY1F, RP11-104D21.2, RP11-10F11.3, RP11-191L9.5,
RP11-393B14.2, RP11-399L7.3, RP11-463J7.3, RP11-488I4.2, RP11-812E19.13, RPSAP65, ELOCP12, ELOCP6, TRBV7-7, VN1R65P, CTB-49A3.1, FLT1P1, HMGN2P22, LOC401913, MED13P1, MTND1P17, OR4A21P, RHAG, RP11-12N13.2, RP11-368M16.8, RP11-424I3.1, RPL12P5, KRTAP10-12, MTCO3P20, OSBPL9P4,
TRAJ42, RP11-496B10.1, OR51A8P, ZNF965P, TRAJ16, AC009541.1, TEX47, IGHV1-3, MTCYBP29, OR4A5, RBMY1J, RP11-427E4.1, OR7E145P, CETN1, GU182352.1, GUCA2B, BCL9P1, RNF19BPY, OR6C64P, RP1-101K10.4, RP11-134L4.2, RP11-107P7.6, RP11-358D17.1, UGT2B27P, TUBB8P4,
SIGLEC22P, RP11-404F10.5, AC006326.3, AC073476.1, KRT126P, RP11-432M8.9, AC004022.8, OR4F15, RP5-1128N12.2, RP11-247I13.6, RP11-263C16.2, RP11-580P21.1, DEFB105A, OR2T35, CICP11, PRAP1, OR1D3P, SLC22A10, RP11-690D19.1, OR1E3, RP11-693I21.1, RPL19P18, CTD-2037K23.1, LGALS7, CKS1BP7,
RP11-583F24.3, OR2W5, OR2AK2, GSTA9P, RP1-249H1.3, DEFB118, CTD-2014B16.1, AC010412.1, AC022405.1, SNX18P23, TEX13D, RPA2P2, RP11-521C20.1, BORCS7-ASMT, POTEM, SSX2, IL23R, CTB-70D19.1, AMMECR1LP1, FEM1AP3, CTB-25J19.1, RP11-218F4.2, CFAP141, KRTAP10-2, MTATP6P9,
RP11-716D19.1, RP11-508N22.6, RP11-603J24.7, CRYBA1, PNLIPRP2, DEFB4B, RP11-662I13.1, SATL1, TCEAL5, IGLV2-23, LYZL2, RPL23AP36, RP3-344J20.3, HNRNPH1P2, REM2, LCE1E, OLFM3, HBA1, RP11-549A6.1, ACTR3BP2, MLIP, SEMG2, SERPINA2, CH17-124M20.1, RP11-10G12.1,
RP11-169D4.3, RP11-270C12.3, RP11-633G11.1, KRTAP4-4, C7orf33, LUZP6, TARM1, RP11-476I15.6, AC007969.5, RP11-3L10.3, TRIM43B, GAPDHP51, NPM1P30, LHX3, LGALS4, CTD-2651C21.3, RPL7P61, RPS3AP47, PRR23C, RP11-134E15.2, OR7C2, LRRC26, TAAR4P, LMX1A, APOC3,
ZNF101P1, U82671.8, GPR149, UGT1A10, RP11-38C17.1, RP5-1055C14.6, HMGN2P31, SYCE1L, RPSAP14, FAM24A, MYT1, RP11-210H10__A.1, MEIG1, OR7E156P, AC138517.5, CLK3P2, C19orf81, CEACAMP9, AC006335.11, RPS23P1, TRIM60, RPL7P1, CHCHD4P4, IGLVIV-66-1, RAB44,
OTOL1, RPS24P8, IL22RA2, IGHD, SNX18P14, ETF1P3, RP11-123C21.1, PRYP3, GCNT1P5, PDE6C, RP4-539M6.18, RP11-613M5.2, RPS27P15, OTOP2, RP11-33I11.3, SMARCE1P3, RP11-398J16.1, DNAJB5P1, KCNJ16, RP11-641C17.4, WNT10A, AF013593.1, RP11-83J16.1, TOPAZ1, MRPL15P1,
OR1I1, PIGFP2, OR4F17, RP11-1016B18.1, RPL31P61, POU2F3, CALHM6, KRT18P50, MSMB, LCE1C, PRAMEF33, SUMO2P17, MTND2P8, BNIP3P27, AQP4, RP1-190J20.2, IGFL1, RPSAP67, IGLV2-5, PRR23A, RP11-345F18.1, RPL31P49, DRD5, RP13-726E6.2, C2orf78,
RP5-1107A17.2, B3GALT1, AC090498.1, GNGT2, RP1-59B16.1, RIDA, RP11-478C6.4, ATP5MC1P4, ADGRE1, SLCO1B1, HNRNPA1P3, FKBP4P6, LRAT, PRAMEF8, RP4-789D17.4, RPL17P2, HNRNPCP9, RP11-844G16.1, PDYN, TEX101, GKAP1, ARMCX7P, RP11-62C3.10, EEF1DP4, MED30

Transcription factor: ZNF648 (zinc finger protein 648)
